Organism: Rattus norvegicus
Source: miEAA, GO Annotations indirect mature

microRNAs (9):
rno-miR-93-5p, rno-miR-34a-5p, rno-miR-138-5p, rno-miR-9a-5p, rno-miR-140-5p, rno-miR-206-3p, rno-miR-320-3p, rno-miR-1-3p, rno-miR-200a-3p

microRNA set: negative regulation of androgen receptor signaling pathway (GO:0060766)
